RGS14
Homo sapiens, miEAA, NPInter mature

microRNAs (15):
- hsa-miR-663a
- hsa-miR-548o-3p
- hsa-miR-297
- hsa-miR-139-3p
- hsa-miR-888-3p
- hsa-miR-144-3p
- hsa-miR-3164
- hsa-miR-92a-2-5p
- hsa-miR-24-1-5p
- hsa-miR-3126-3p
- hsa-miR-299-3p
- hsa-miR-544b
- hsa-miR-3142
- hsa-miR-3149
- hsa-miR-452-3p
